# Granuloma

Organism: Homo sapiens
Source: Human Phenotype Ontology gene annotations

A compact, organized collection of mature mononuclear phagocytes, which may be but is not necessarily accompanied by accessory features such as necrosis.

Genes with this phenotype in their diseases (9):
- ACP5 (acid phosphatase 5, tartrate resistant): Spondyloenchondrodysplasia (ORPHA:1855, occasional)
- CYBB (cytochrome b-245 beta chain): granulomatous disease, chronic, X-linked (OMIM:306400, 1/1)
- CYBC1 (cytochrome b-245 chaperone 1): granulomatous disease, chronic, autosomal recessive, 5 (OMIM:618935, 1/1)
- DNASE2 (deoxyribonuclease 2, lysosomal): autoinflammatory-pancytopenia syndrome due to DNASE2 deficiency (OMIM:619858, 1/1)
- IRF4 (interferon regulatory factor 4): immunodeficiency 131 (OMIM:621097, 1/1)
- IRF8 (interferon regulatory factor 8): Mendelian susceptibility to mycobacterial diseases due to partial IRF8 deficiency (OMIM:614893, 2/2)
- NF1 (neurofibromin 1): Neurofibromatosis type 1 due to NF1 mutation or intragenic deletion (ORPHA:363700, very rare)
- OTULIN (OTU deubiquitinase with linear linkage specificity): autoinflammation, panniculitis, and dermatosis syndrome, autosomal dominant (OMIM:621030, 1/1)
- PIK3CG (phosphatidylinositol-4,5-bisphosphate 3-kinase catalytic subunit gamma): immunodeficiency 97 with autoinflammation (OMIM:619802, 1/1)

Further genes annotated to more specific terms (2):
- DCLRE1C (DNA cross-link repair 1C)
- DOCK2 (dedicator of cytokinesis 2)

Identifier: HP:0032252
Parent terms: is a Abnormal immune system morphology
Child terms with annotated genes: Eosinophilic granuloma (1); Cutaneous granuloma (1)
